abnormal skin morphology (part 1 of 2)
Mus musculus, Mouse Genome Informatics, Mammalian Phenotype annotations of single-gene genotypes

any structural anomaly of the membranous protective covering of the body

Identifier: MP:0002060
Synonyms: abnormal cutis morphology; abnormal skin anatomy
Parent terms: is a integument phenotype
Child terms with annotated genes: abnormal skin condition (243); abnormal skin cell number (9); abnormal epidermal layer morphology (284); abnormal dermal layer morphology (114); calcified skin (5); abnormal skin development (20); abnormal cutaneous elastic fiber morphology (7); abnormal cutaneous collagen fibril morphology (26); dyskeratosis (1); abnormal skin appearance (501); skin fibrosis (14); increased skin tumor incidence (47); abnormal epidermal-dermal junction morphology (12); abnormal skin coloration (250); abnormal skin vasculature morphology (9); abnormal skin sensory neuron innervation pattern (4); abnormal head skin morphology (46); skin atrophy (6)
Further genes annotated only to more specific terms: 939

Genes whose perturbation gives this phenotype (594):
- Rmrp (RNA component of mitochondrial RNAase P): Rmrp<em1(IMPC)Ccpcz>/Rmrp<+>
- Aspn: Aspn<tm1.2Mmac>/Aspn<tm1.2Mmac> PMID:28859141
- Lrrtm2: Lrrtm2<em1(IMPC)Mbp>/Lrrtm2<em1(IMPC)Mbp>
- Mical2 (microtubule associated monooxygenase, calponin and LIM domain containing 2): Mical2<em1(IMPC)Tcp>/Mical2<em1(IMPC)Tcp>
- Ubl4b: Ubl4b<em1(IMPC)Ccpcz>/Ubl4b<em1(IMPC)Ccpcz>
- Or9g4 (olfactory receptor family 9 subfamily G member 4): Or9g4<em1(IMPC)Mbp>/Or9g4<em1(IMPC)Mbp>
- Glyr1: Glyr1<em1(IMPC)Tcp>/Glyr1<em1(IMPC)Tcp>
- Irgm2: Irgm2<em1(IMPC)J>/Irgm2<em1(IMPC)J>
- Frey1: Frey1<tm1.1(KOMP)Vlcg>/Frey1<tm1.1(KOMP)Vlcg>
- Pdxdc1: Pdxdc1<em1(IMPC)Tcp>/Pdxdc1<em1(IMPC)Tcp>
- Brd9: Brd9<em1(IMPC)Tcp>/Brd9<+>
- Odaph: Odaph<em1(IMPC)Ccpcz>/Odaph<em1(IMPC)Ccpcz>
- Fmo5: Fmo5<em1(IMPC)Mbp>/Fmo5<em1(IMPC)Mbp>
- Ubtf: Ubtf<em1(IMPC)Mbp>/Ubtf<+>
- Nphp1: Nphp1<tm1.1(KOMP)Vlcg>/Nphp1<tm1.1(KOMP)Vlcg>
- Baz2a: Baz2a<em1(IMPC)Tcp>/Baz2a<em1(IMPC)Tcp>
- Slc12a5: Slc12a5<em1(IMPC)Mbp>/Slc12a5<+>
- Clcnkb: Clcnkb<em1(IMPC)Mbp>/Clcnkb<em1(IMPC)Mbp>
- Gzf1: Gzf1<em1(IMPC)Tcp>/Gzf1<em1(IMPC)Tcp>
- Abca12: Abca12<el12>/Abca12<el12> PMID:18802465
- Extl3: Extl3<em1(IMPC)Mbp>/Extl3<+>
- Prg3: Prg3<tm1.1(KOMP)Vlcg>/Prg3<tm1.1(KOMP)Vlcg>
- Flacc1: Flacc1<em1(IMPC)Mbp>/Flacc1<em1(IMPC)Mbp>
- Flg: Flg<tm1Amag>/Flg<tm1Amag> PMID:22409988; Flg<ft>/Flg<ft> PMID:23844115
- Akap13: Akap13<em1(IMPC)Mbp>/Akap13<em1(IMPC)Mbp>
- Slc11a1: Slc11a1<em1(IMPC)Mbp>/Slc11a1<em1(IMPC)Mbp>
- Ascl5: Ascl5<em1(IMPC)Ccpcz>/Ascl5<em1(IMPC)Ccpcz>
- Tnfaip8l1: Tnfaip8l1<em1(IMPC)Mbp>/Tnfaip8l1<em1(IMPC)Mbp>
- Taar8c: Taar8c<em1(IMPC)Mbp>/Taar8c<em1(IMPC)Mbp>
- Frem2: Frem2<my>/Frem2<my> PMID:8055142
- Itgb4: Itgb4<tm1Fgg>/Itgb4<tm1Fgg> PMID:9670011
- Ppil1: Ppil1<em1(IMPC)Mbp>/Ppil1<+>
- Crmp1: Crmp1<em1(IMPC)Mbp>/Crmp1<em1(IMPC)Mbp>
- Nelfa: Nelfa<em1(IMPC)Tcp>/Nelfa<+>
- Cpxm1: Cpxm1<em1(IMPC)Tcp>/Cpxm1<em1(IMPC)Tcp>
- Xaf1 (XIAP associated factor 1): Xaf1<em1(IMPC)Mbp>/Xaf1<em1(IMPC)Mbp>
- Fgd5: Fgd5<em1(IMPC)Mbp>/Fgd5<+>
- Selenot: Selenot<em1(IMPC)Mbp>/Selenot<em1(IMPC)Mbp>
- Ptchd4 (patched domain containing 4): Ptchd4<em1(IMPC)Ccpcz>/Ptchd4<em1(IMPC)Ccpcz>
- Klrk1: Klrk1<em1(IMPC)Mbp>/Klrk1<em1(IMPC)Mbp>
- Nin (ninein): Nin<tm1d(EUCOMM)Hmgu>/Nin<tm1d(EUCOMM)Hmgu> PMID:30923192
- Tmc7: Tmc7<em1(IMPC)Mbp>/Tmc7<em1(IMPC)Mbp>
- Plce1: Plce1<em1(IMPC)Mbp>/Plce1<em1(IMPC)Mbp>
- 1700034E13Rik: 1700034E13Rik<em1(IMPC)Mbp>/1700034E13Rik<em1(IMPC)Mbp>
- Sord: Sord<em1(IMPC)Ccpcz>/Sord<em1(IMPC)Ccpcz>
- Fsd2: Fsd2<em1(IMPC)Mbp>/Fsd2<em1(IMPC)Mbp>
- Trp53inp2: Trp53inp2<em1(IMPC)Mbp>/Trp53inp2<em1(IMPC)Mbp>
- Fam227b: Fam227b<em1(IMPC)Ccpcz>/Fam227b<em1(IMPC)Ccpcz>
- Pramel13: Pramel13<em1(IMPC)Mbp>/Pramel13<em1(IMPC)Mbp>
- Ptp4a2: Ptp4a2<em1(IMPC)Tcp>/Ptp4a2<em1(IMPC)Tcp>
- Nav1: Nav1<em1(IMPC)Mbp>/Nav1<em1(IMPC)Mbp>
- Pcm1: Pcm1<em1(IMPC)Tcp>/Pcm1<em1(IMPC)Tcp>
- Pgbd1: Pgbd1<em1(IMPC)Tcp>/Pgbd1<em1(IMPC)Tcp>
- Zfp474: Zfp474<em1(IMPC)Ccpcz>/Zfp474<em1(IMPC)Ccpcz>
- Dync1li1: Dync1li1<em1(IMPC)Tcp>/Dync1li1<+>
- Polr3d: Polr3d<em1(IMPC)Tcp>/Polr3d<+>
- Dlgap1: Dlgap1<em1(IMPC)Tcp>/Dlgap1<em1(IMPC)Tcp>
- Abhd17c: Abhd17c<em1(IMPC)Mbp>/Abhd17c<em1(IMPC)Mbp>
- Pnkp: Pnkp<em1(IMPC)Mbp>/Pnkp<+>
- Mpl: Mpl<em1(IMPC)Ccpcz>/Mpl<em1(IMPC)Ccpcz>
- Cdh11 (cadherin 11): Cdh11<em1(IMPC)Mbp>/Cdh11<em1(IMPC)Mbp>
- Mfng: Mfng<em1(IMPC)Ccpcz>/Mfng<em1(IMPC)Ccpcz>
- Slc29a3: Slc29a3<em1(IMPC)Mbp>/Slc29a3<em1(IMPC)Mbp>
- Slc36a1: Slc36a1<em1(IMPC)Tcp>/Slc36a1<+>
- Mink1: Mink1<em1(IMPC)Tcp>/Mink1<em1(IMPC)Tcp>
- Mark4: Mark4<em1(IMPC)Mbp>/Mark4<em1(IMPC)Mbp>
- Pebp1: Pebp1<em1(IMPC)Tcp>/Pebp1<em1(IMPC)Tcp>
- Atp1b1: Atp1b1<em1(IMPC)Mbp>/Atp1b1<+>
- Padi4: Padi4<em1(IMPC)Mbp>/Padi4<em1(IMPC)Mbp>
- Lypd6: Lypd6<tm1b(KOMP)Wtsi>/Lypd6<+>
- Kcnh6: Kcnh6<tm1.1(KOMP)Vlcg>/Kcnh6<tm1.1(KOMP)Vlcg>
- Lama4: Lama4<tm1.1(KOMP)Vlcg>/Lama4<tm1.1(KOMP)Vlcg>
- Rpl12: Rpl12<em1(IMPC)Mbp>/Rpl12<+>
- Enkur: Enkur<em1(IMPC)Mbp>/Enkur<+>
- Slco1b2: Slco1b2<em1(IMPC)Mbp>/Slco1b2<em1(IMPC)Mbp>
- Prr9: Prr9<em1(IMPC)Mbp>/Prr9<em1(IMPC)Mbp>
- Atf2: Atf2<tm1b(EUCOMM)Hmgu>/Atf2<+>
- Tsnax: Tsnax<em1(IMPC)Mbp>/Tsnax<em1(IMPC)Mbp>
- Dop1a: Dop1a<em1(IMPC)Tcp>/Dop1a<em1(IMPC)Tcp>
- Rbm22: Rbm22<em1(IMPC)Mbp>/Rbm22<+>
- Muc5b: Muc5b<em1(IMPC)Mbp>/Muc5b<em1(IMPC)Mbp>
- Thnsl2: Thnsl2<em1(IMPC)Tcp>/Thnsl2<em1(IMPC)Tcp>
- Neurl4: Neurl4<em1(IMPC)Mbp>/Neurl4<em1(IMPC)Mbp>
- Crlf2: Crlf2<em1(IMPC)Mbp>/Crlf2<em1(IMPC)Mbp>
- L3mbtl3: L3mbtl3<em2(IMPC)Tcp>/L3mbtl3<+>
- Pole2: Pole2<em1(IMPC)Mbp>/Pole2<+>
- Dusp8: Dusp8<em1(IMPC)Mbp>/Dusp8<em1(IMPC)Mbp>
- Ng: Ng/Ng PMID:686820
- Mgst2: Mgst2<em1(IMPC)Mbp>/Mgst2<em1(IMPC)Mbp>
- Lyst: Lyst<bg-grey>/Lyst<bg-grey> PMID:16518687
- Grik3: Grik3<em1(IMPC)Mbp>/Grik3<em1(IMPC)Mbp>
- Prss33: Prss33<em1(IMPC)Ccpcz>/Prss33<em1(IMPC)Ccpcz>
- Smo: Smo<tm1b(KOMP)Wtsi>/Smo<+>
- Gnaz: Gnaz<tm1.1(KOMP)Vlcg>/Gnaz<+>
- Lamc2: Lamc2<tm1Uit>/Lamc2<tm1Uit> PMID:14632187; Lamc2<jeb>/Lamc2<jeb> PMID:20336083
- Smpdl3a: Smpdl3a<em1(IMPC)Tcp>/Smpdl3a<em1(IMPC)Tcp>
- Afdn: Afdn<em1(IMPC)Mbp>/Afdn<+>
- Fat3: Fat3<em1(IMPC)Ccpcz>/Fat3<em1(IMPC)Ccpcz>
- Ighmbp2 (immunoglobulin mu DNA binding protein 2): Ighmbp2<em1(IMPC)Tcp>/Ighmbp2<+>
- Reln (reelin): Reln<em1(IMPC)Mbp>/Reln<+>
- Syce2: Syce2<em1(IMPC)Tcp>/Syce2<em1(IMPC)Tcp>
- Cstdc2: Cstdc2<em1(IMPC)Tcp>/Cstdc2<em1(IMPC)Tcp>
- Gnas: Gnas<tm1Lsw>/Gnas<+> PMID:9671744
- Oprl1: Oprl1<em1(IMPC)Mbp>/Oprl1<em1(IMPC)Mbp>
- Fam124a: Fam124a<em1(IMPC)Ccpcz>/Fam124a<em1(IMPC)Ccpcz>
- Tnfrsf11b: Tnfrsf11b<em1(IMPC)Mbp>/Tnfrsf11b<em1(IMPC)Mbp>
- Col17a1: Col17a1<tm1Tiin>/Col17a1<tm1Tiin> PMID:25310407; Col17a1<em1(IMPC)Mbp>/Col17a1<em1(IMPC)Mbp>
- ba: ba/ba
- Ddb1 (damage specific DNA binding protein 1): Ddb1<em1(IMPC)Ccpcz>/Ddb1<+>
- Cyp2d22: Cyp2d22<em1(IMPC)Tcp>/Cyp2d22<em1(IMPC)Tcp>
- Nucb1 (nucleobindin 1): Nucb1<em1(IMPC)Mbp>/Nucb1<em1(IMPC)Mbp>
- Hacd1: Hacd1<em1(IMPC)Mbp>/Hacd1<+>
- Fosb: Fosb<tm1b(KOMP)Wtsi>/Fosb<tm1b(KOMP)Wtsi>
- Sirpd: Sirpd<em1(IMPC)Mbp>/Sirpd<em1(IMPC)Mbp>
- Uck2: Uck2<em1(IMPC)J>/Uck2<em1(IMPC)J>
- Atn1: Atn1<tm1b(EUCOMM)Wtsi>/Atn1<tm1b(EUCOMM)Wtsi>
- Asb1: Asb1<em1(IMPC)Ccpcz>/Asb1<em1(IMPC)Ccpcz>
- Tmem11: Tmem11<em1(IMPC)Tcp>/Tmem11<em1(IMPC)Tcp>
- Shank1: Shank1<em1(IMPC)Mbp>/Shank1<em1(IMPC)Mbp>
- Lhfpl6: Lhfpl6<em1(IMPC)Mbp>/Lhfpl6<em1(IMPC)Mbp>
- Ltbp3: Ltbp3<em1(IMPC)Ccpcz>/Ltbp3<em1(IMPC)Ccpcz>
- Sox21: Sox21<em1(IMPC)Mbp>/Sox21<em1(IMPC)Mbp>
- Tnfrsf1a: Tnfrsf1a<em1(IMPC)Ccpcz>/Tnfrsf1a<em1(IMPC)Ccpcz>
- Itpr3: Itpr3<em1(IMPC)Mbp>/Itpr3<em1(IMPC)Mbp>
- Hdgfl3: Hdgfl3<em1(IMPC)Tcp>/Hdgfl3<em1(IMPC)Tcp>
- Il36rn: Il36rn<em1(IMPC)Mbp>/Il36rn<em1(IMPC)Mbp>
- Bloc1s5: Bloc1s5<em1(IMPC)Tcp>/Bloc1s5<em1(IMPC)Tcp>
- Cct5: Cct5<em1(IMPC)Tcp>/Cct5<+>
- Zfp111: Zfp111<tm1b(KOMP)Wtsi>/Zfp111<tm1b(KOMP)Wtsi>
- Nkapd1: Nkapd1<em1(IMPC)Mbp>/Nkapd1<+>
- Atg14 (autophagy related 14): Atg14<em1(IMPC)Mbp>/Atg14<+>
- Pxk: Pxk<em1(IMPC)Tcp>/Pxk<em1(IMPC)Tcp>
- Abtb1: Abtb1<em1(IMPC)Ccpcz>/Abtb1<em1(IMPC)Ccpcz>
- Krt27: Krt27<em1(IMPC)Ccpcz>/Krt27<em1(IMPC)Ccpcz>
- Niban3: Niban3<em1(IMPC)Mbp>/Niban3<em1(IMPC)Mbp>
- Pcnt: Pcnt<em1(IMPC)Mbp>/Pcnt<+>
- Sack1d: Fam83d<em1(IMPC)Ccpcz>/Fam83d<em1(IMPC)Ccpcz>
- Vps4a: Vps4a<tm1b(EUCOMM)Hmgu>/Vps4a<+>
- Foxn4: Foxn4<em1(IMPC)Ccpcz>/Foxn4<+>
- Pnisr: Pnisr<em1(IMPC)Ccpcz>/Pnisr<+>
- Mid2: Mid2<tm1b(KOMP)Wtsi>/Y
- Sla2: Sla2<em1(IMPC)Ccpcz>/Sla2<em1(IMPC)Ccpcz>
- H2bc4: H2bc4<em1(IMPC)Tcp>/H2bc4<em1(IMPC)Tcp>
- Trp63: Trp63<tm2Brd>/Trp63<tm2Brd> PMID:16107615; Trp63<tm1Sin>/Trp63<tm1Sin> PMID:21677159
- Ranbp17: Ranbp17<em1(IMPC)Tcp>/Ranbp17<em1(IMPC)Tcp>
- Il22: Il22<tm1Vlcg>/Il22<tm1Vlcg> PMID:23223145
- Dbi: Dbi<tm1Smdp>/Dbi<tm1Smdp> PMID:21106527
- Clnk: Clnk<em1(IMPC)Ccpcz>/Clnk<em1(IMPC)Ccpcz>
- Qars1: Qars1<em1(IMPC)Mbp>/Qars1<+>
- Edaradd: Edaradd<cr>/Edaradd<cr> PMID:24539712
- Ambn: Ambn<em1(IMPC)Mbp>/Ambn<em1(IMPC)Mbp>
- P3h1: P3h1<tm1b(EUCOMM)Wtsi>/P3h1<tm1b(EUCOMM)Wtsi>
- Ccdc183: Ccdc183<em1(IMPC)Hmgu>/Ccdc183<em1(IMPC)Hmgu>
- Klhl1: Klhl1<em1(IMPC)Ccpcz>/Klhl1<em1(IMPC)Ccpcz>
- Mov10: Mov10<em1(IMPC)Tcp>/Mov10<em1(IMPC)Tcp>
- Fbxo5: Fbxo5<em1(IMPC)Mbp>/Fbxo5<+>
- Chsy1: Chsy1<em1(IMPC)Mbp>/Chsy1<em1(IMPC)Mbp>
- Nck1: Nck1<tm1b(EUCOMM)Wtsi>/Nck1<tm1b(EUCOMM)Wtsi>
- Acoxl (acyl-Coenzyme A oxidase-like): Acoxl<em1(IMPC)Mbp>/Acoxl<em1(IMPC)Mbp>
- Taar8b: Taar8b<em1(IMPC)Mbp>/Taar8b<em1(IMPC)Mbp>
- Krtap17-1: Krtap17-1<tm1.1(KOMP)Vlcg>/Krtap17-1<tm1.1(KOMP)Vlcg>
- Zfp644: Zfp644<em1(IMPC)Ccpcz>/Zfp644<em1(IMPC)Ccpcz>
- Pfkm (phosphofructokinase, muscle): Pfkm<em1(IMPC)Mbp>/Pfkm<+>
- Zc3h8 (zinc finger CCCH type containing 8): Zc3h8<em1(IMPC)Ccpcz>/Zc3h8<+>
- Hook1: Hook1<em1(IMPC)Tcp>/Hook1<em1(IMPC)Tcp>
- Fads6: Fads6<tm1b(EUCOMM)Wtsi>/Fads6<tm1b(EUCOMM)Wtsi>
- Il17ra: Il17ra<em1(IMPC)Mbp>/Il17ra<em1(IMPC)Mbp>
- Thbs2: Thbs2<em1(IMPC)Mbp>/Thbs2<em1(IMPC)Mbp>
- Chchd7: Chchd7<em3(IMPC)Tcp>/Chchd7<em3(IMPC)Tcp>
- Unc5cl: Unc5cl<em1(IMPC)Mbp>/Unc5cl<em1(IMPC)Mbp>
- Hook2: Hook2<em1(IMPC)Tcp>/Hook2<em1(IMPC)Tcp>
- Fbxl3: Fbxl3<em1(IMPC)Ccpcz>/Fbxl3<em1(IMPC)Ccpcz>
- Mc3r: Mc3r<em1(IMPC)Mbp>/Mc3r<em1(IMPC)Mbp>
- Lmod3: Lmod3<em1(IMPC)Mbp>/Lmod3<+>
- Rnf135: Rnf135<em1(IMPC)Tcp>/Rnf135<em1(IMPC)Tcp>
- Shprh: Shprh<em1(IMPC)Tcp>/Shprh<em1(IMPC)Tcp>
- Irag1: Irag1<em1(IMPC)Ccpcz>/Irag1<em1(IMPC)Ccpcz>
- Ptp4a1: Ptp4a1<em2(IMPC)Tcp>/Ptp4a1<em2(IMPC)Tcp>
- Gdap1: Gdap1<tm2b(KOMP)Wtsi>/Gdap1<tm2b(KOMP)Wtsi>
- Chmp2b: Chmp2b<em1(IMPC)Mbp>/Chmp2b<+>
- Npas2: Npas2<em1(IMPC)Mbp>/Npas2<em1(IMPC)Mbp>
- Golph3: Golph3<em1(IMPC)Tcp>/Golph3<em1(IMPC)Tcp>
- Psma8: Psma8<em1(IMPC)Tcp>/Psma8<em1(IMPC)Tcp>
- Art1: Art1<tm1b(EUCOMM)Wtsi>/Art1<tm1b(EUCOMM)Wtsi>
- Lamb3: Lamb3<tm1.1Hosc>/Lamb3<tm1.1Hosc> PMID:25350318; Lamb3<tm1b(KOMP)Wtsi>/Lamb3<tm1b(KOMP)Wtsi>
- Otogl: Otogl<em1(IMPC)J>/Otogl<em1(IMPC)J>
- Garem1: Garem1<em1(IMPC)Mbp>/Garem1<em1(IMPC)Mbp>
- Tanc1: Tanc1<em1(IMPC)Tcp>/Tanc1<em1(IMPC)Tcp>
- Napa: Napa<em1(IMPC)Ccpcz>/Napa<+>
- Itgb6 (integrin beta 6): Itgb6<em1(IMPC)Ccpcz>/Itgb6<em1(IMPC)Ccpcz>
- Fer: Fer<em1(IMPC)Tcp>/Fer<+>; Fer<em1(IMPC)Tcp>/Fer<em1(IMPC)Tcp>
- Btnl4 (butyrophilin-like 4): Btnl4<em1(IMPC)Tcp>/Btnl4<em1(IMPC)Tcp>
- Tbk1: Tbk1<tm1.1Lex>/Tbk1<tm1.1Lex> PMID:20651301
- Taf15: Taf15<em1(IMPC)Mbp>/Taf15<em1(IMPC)Mbp>
- Mtap: Mtap<em1(IMPC)Mbp>/Mtap<+>
- Tagap1: Tagap1<em1(IMPC)Tcp>/Tagap1<+>
- Marchf3: Marchf3<tm1b(EUCOMM)Hmgu>/Marchf3<tm1b(EUCOMM)Hmgu>
- Cd36 (CD36 molecule): Cd36<em1(IMPC)Mbp>/Cd36<em1(IMPC)Mbp>
- Lmna: Lmna<tm2Stw>/Lmna<tm2Stw> PMID:12748643
- Dkc1: Dkc1<tm1Ppp>/Dkc1<+> PMID:12522253
- Brwd1: Brwd1<em1(IMPC)Tcp>/Brwd1<em1(IMPC)Tcp>
- Kif9: Kif9<em1(IMPC)Mbp>/Kif9<em1(IMPC)Mbp>
- Wdr49: Wdr49<em1(IMPC)Ccpcz>/Wdr49<em1(IMPC)Ccpcz>
- Dct: Dct<tm1b(KOMP)Mbp>/Dct<tm1b(KOMP)Mbp>
- Sstr2: Sstr2<em1(IMPC)Mbp>/Sstr2<em1(IMPC)Mbp>
- Dis3l: Dis3l<em1(IMPC)Ccpcz>/Dis3l<+>
- Cdk11b: Cdk11b<Gt(XG836)Byg>/Cdk11b<Gt(XG836)Byg> PMID:17389615
- Krt1: Krt1<tm1Tmm>/Krt1<tm1Tmm> PMID:23132931
- Vps13b: Vps13b<em1(IMPC)Tcp>/Vps13b<em1(IMPC)Tcp>
- Rhbdl1: Rhbdl1<tm1.1(KOMP)Vlcg>/Rhbdl1<+>
- a: a<em1(IMPC)Mbp>/a<em1(IMPC)Mbp>
- Foxn1 (forkhead box N1): Foxn1<tm1.1(KOMP)Vlcg>/Foxn1<tm1.1(KOMP)Vlcg>
- Ipo7: Ipo7<em1(IMPC)Mbp>/Ipo7<+>
- Gas2l1: Gas2l1<tm1.1(KOMP)Vlcg>/Gas2l1<tm1.1(KOMP)Vlcg>
- Pabir2 (PABIR family member 2): Pabir2<em1(IMPC)Ccpcz>/Y
- Col1a2: Col1a2<oim>/Col1a2<oim> PMID:8446583; Col1a2<oim>/Col1a2<oim> PMID:12206762
- Rnf14: Rnf14<em1(IMPC)Ccpcz>/Rnf14<em1(IMPC)Ccpcz>
- Tmprss6: Tmprss6<tm1b(EUCOMM)Wtsi>/Tmprss6<tm1b(EUCOMM)Wtsi>
- Lbr: Lbr<em1(IMPC)Tcp>/Lbr<em1(IMPC)Tcp>
- Pja1: Pja1<em1(IMPC)Mbp>/Y
- Map3k9: Map3k9<em1(IMPC)Mbp>/Map3k9<em1(IMPC)Mbp>
- Ccl28: Ccl28<em1(IMPC)Ccpcz>/Ccl28<em1(IMPC)Ccpcz>
- Naa25: Naa25<em1(IMPC)Tcp>/Naa25<+>
- Tph2: Tph2<em1(IMPC)Mbp>/Tph2<+>
- Taco1 (translational activator of mitochondrially encoded cytochrome c oxidase I): Taco1<em1(IMPC)J>/Taco1<em1(IMPC)J>
- Srd5a2: Srd5a2<em1(IMPC)Mbp>/Srd5a2<em1(IMPC)Mbp>
- Fzd1: Fzd1<em1(IMPC)Mbp>/Fzd1<em1(IMPC)Mbp>
- Tceal3: Tceal3<em1(IMPC)Tcp>/Y
- Col5a1: Col5a1<tm1Rjw>/Col5a1<+> PMID:16492673
- Fbxw18: Fbxw18<em1(IMPC)Ccpcz>/Fbxw18<+>
- Mki67: Mki67<em1(IMPC)Mbp>/Mki67<em1(IMPC)Mbp>
- Rnd2: Rnd2<em1(IMPC)Mbp>/Rnd2<em1(IMPC)Mbp>
- Arhgap10: Arhgap10<em1(IMPC)Tcp>/Arhgap10<em1(IMPC)Tcp>
- Tspan32: Tspan32<em1(IMPC)Mbp>/Tspan32<em1(IMPC)Mbp>
- Arhgef2: Arhgef2<em1(IMPC)Mbp>/Arhgef2<em1(IMPC)Mbp>
- MGI:3641657: Gm10800<em1(IMPC)Mbp>/Gm10800<em1(IMPC)Mbp>
- Pja2: Pja2<tm1b(EUCOMM)Wtsi>/Pja2<tm1b(EUCOMM)Wtsi>
- Mettl14: Mettl14<em1(IMPC)Tcp>/Mettl14<+>
- Ahdc1: Ahdc1<em#Oro>/? PMID:35585237
- Cox6b1: Cox6b1<em1(IMPC)Tcp>/Cox6b1<+>
- Sox14: Sox14<em1(IMPC)Ccpcz>/Sox14<em1(IMPC)Ccpcz>
- Loricrin: Loricrin<tm1.1(KOMP)Vlcg>/Loricrin<tm1.1(KOMP)Vlcg>; Loricrin<tm1.1(KOMP)Vlcg>/Loricrin<+>
- Ncoa2: Ncoa2<em1(IMPC)Mbp>/Ncoa2<+>
- Epha6: Epha6<tm1b(KOMP)Wtsi>/Epha6<tm1b(KOMP)Wtsi>
- Aldh9a1 (aldehyde dehydrogenase 9, subfamily A1): Aldh9a1<tm1b(KOMP)Wtsi>/Aldh9a1<tm1b(KOMP)Wtsi>
- Cxcl17: Cxcl17<tm1b(EUCOMM)Wtsi>/Cxcl17<tm1b(EUCOMM)Wtsi>
- Shby: Shby/Shby<+>; Shby/Shby
- Mgrn1: Mgrn1<em1(IMPC)Tcp>/Mgrn1<em1(IMPC)Tcp>
- Endog: Endog<tm1.1(KOMP)Vlcg>/Endog<tm1.1(KOMP)Vlcg>
- Hps6: Hps6<em1(IMPC)Tcp>/Hps6<em1(IMPC)Tcp>
- Capza1: Capza1<em1(IMPC)Tcp>/Capza1<em1(IMPC)Tcp>
- Gapvd1: Gapvd1<em1(IMPC)Mbp>/Gapvd1<+>
- Chst2: Chst2<em1(IMPC)Mbp>/Chst2<em1(IMPC)Mbp>
- Taok1 (TAO kinase 1): Taok1<em1(IMPC)Tcp>/Taok1<+>
- Ttll11: Ttll11<em1(IMPC)Ccpcz>/Ttll11<em1(IMPC)Ccpcz>
- Trex1 (three prime repair exonuclease 1): Trex1<em1(IMPC)Ccpcz>/Trex1<+>; Trex1<em1(IMPC)Ccpcz>/Trex1<em1(IMPC)Ccpcz>
- Psmb11 (proteasome (prosome, macropain) subunit, beta type, 11): Psmb11<em1(IMPC)Ccpcz>/Psmb11<em1(IMPC)Ccpcz>
- Mthfd2l: Mthfd2l<tm1b(EUCOMM)Wtsi>/Mthfd2l<tm1b(EUCOMM)Wtsi>
- Lox: Lox<em1(IMPC)Mbp>/Lox<+>
- Spred2: Spred2<em1(IMPC)Mbp>/Spred2<em1(IMPC)Mbp>
- Vstm2a: Vstm2a<em1(IMPC)Mbp>/Vstm2a<em1(IMPC)Mbp>
- Asb7: Asb7<em1(IMPC)Ccpcz>/Asb7<em1(IMPC)Ccpcz>
- Ap5m1: Ap5m1<em1(IMPC)Mbp>/Ap5m1<em1(IMPC)Mbp>
- Tmcc2: Tmcc2<em1(IMPC)Mbp>/Tmcc2<+>
- Clptm1: Clptm1<em1(IMPC)Tcp>/Clptm1<+>
- Slc22a7: Slc22a7<em1(IMPC)Tcp>/Slc22a7<em1(IMPC)Tcp>
- Foxe3 (forkhead box E3): Foxe3<em1(IMPC)Mbp>/Foxe3<em1(IMPC)Mbp>
- Hs3st3b1: Hs3st3b1<em2(IMPC)Mbp>/Hs3st3b1<em2(IMPC)Mbp>
- Nav2: Nav2<em1(IMPC)Tcp>/Nav2<em1(IMPC)Tcp>
- Rxra: Rxra<tm1Ipc>/Rxra<tm1Ipc> PMID:16751185
- Ankrd13c (ankyrin repeat domain 13c): Ankrd13c<em1(IMPC)Tcp>/Ankrd13c<em1(IMPC)Tcp>
- Mrgprx1: Mrgprx1<em1(IMPC)Tcp>/Mrgprx1<em1(IMPC)Tcp>
- Stim1: Stim1<em1(IMPC)Mbp>/Stim1<+>
- C2cd3: C2cd3<em1(IMPC)Tcp>/C2cd3<+>
- Wdr11: Wdr11<em1(IMPC)Mbp>/Wdr11<+>; Wdr11<em1(IMPC)Mbp>/Wdr11<em1(IMPC)Mbp>
- Pan3 (PAN3 poly(A) specific ribonuclease subunit): Pan3<em1(IMPC)Tcp>/Pan3<+>
- Slc30a4 (solute carrier family 30 (zinc transporter), member 4): Slc30a4<em1(IMPC)Tcp>/Slc30a4<em1(IMPC)Tcp>
- Adgrl3 (adhesion G protein-coupled receptor L3): Adgrl3<tm1.1(KOMP)Vlcg>/Adgrl3<tm1.1(KOMP)Vlcg>
- Spz1: Spz1<em1(IMPC)Mbp>/Spz1<em1(IMPC)Mbp>
- Cacna1g: Cacna1g<em1(IMPC)Mbp>/Cacna1g<em1(IMPC)Mbp>
- Vnn3: Vnn3<em1(IMPC)Ccpcz>/Vnn3<em1(IMPC)Ccpcz>
- Plek2: Plek2<em1(IMPC)Tcp>/Plek2<em1(IMPC)Tcp>
- Mrgprb2: Mrgprb2<em1(IMPC)Tcp>/Mrgprb2<em1(IMPC)Tcp>
- Scd1: Scd1<ab>/Scd1<ab> PMID:17738154; Scd1<ab-Xyk>/Scd1<ab-Xyk> PMID:15278437; Scd1<ab-2J>/Scd1<ab-2J> PMID:10854228; 1 more
- Chfr: Chfr<tm1a(KOMP)Wtsi>/Chfr<tm1a(KOMP)Wtsi>
- Shroom2: Shroom2<em1(IMPC)Mbp>/Shroom2<em1(IMPC)Mbp>
- Bysl: Bysl<em1(IMPC)Ccpcz>/Bysl<+>
- Nhsl2: Nhsl2<em1(IMPC)Tcp>/Nhsl2<em1(IMPC)Tcp>
- Nemp2: Nemp2<em1(IMPC)Tcp>/Nemp2<em1(IMPC)Tcp>
- Alad: Alad<em1(IMPC)Tcp>/Alad<+>
- Dnase1l3: Dnase1l3<em1(IMPC)Mbp>/Dnase1l3<em1(IMPC)Mbp>
- Six1: Six1<em1(IMPC)Mbp>/Six1<+>
- Tnfsf8: Tnfsf8<em1(IMPC)Mbp>/Tnfsf8<em1(IMPC)Mbp>
- Ppfibp2: Ppfibp2<em1(IMPC)Tcp>/Ppfibp2<em1(IMPC)Tcp>
- Nfkbiz: Nfkbiz<tm1Mamo>/Nfkbiz<tm1Mamo> PMID:15491998
